mRNA methylation (GO:0080009)
Rattus norvegicus, miEAA, GO Annotations indirect mature

microRNAs (1):
- rno-miR-132-5p
